Adrenal Gland Female 30-39
Homo sapiens, Enrichr library GTEx Tissues V8 2023

Set type: genes expressed above or below average in a tissue or tissue sample
Resource: https://gtexportal.org/home/

Up-regulated or higher (100):
- NR0B1 (nuclear receptor subfamily 0 group B member 1)
- ASB4 (ankyrin repeat and SOCS box containing 4)
- STAR (steroidogenic acute regulatory protein)
- MC2R (melanocortin 2 receptor)
- SOAT1 (sterol O-acyltransferase 1)
- KLHL4 (kelch like family member 4)
- CERS2 (ceramide synthase 2)
- PRLR (prolactin receptor)
- PLBD2 (phospholipase B domain containing 2)
- SLC37A2 (solute carrier family 37 member 2)
- AKR1B1 (aldo-keto reductase family 1 member B)
- DDB1 (damage specific DNA binding protein 1)
- RDX (radixin)
- PEX3 (peroxisomal biogenesis factor 3)
- RNF128 (ring finger protein 128)
- CYB561A3 (cytochrome b561 family member A3)
- PAPSS2 (3'-phosphoadenosine 5'-phosphosulfate synthase 2)
- IDH1 (isocitrate dehydrogenase (NADP(+)) 1)
- TKFC (triokinase and FMN cyclase)
- AMHR2 (anti-Mullerian hormone receptor type 2)
- SLC16A9 (solute carrier family 16 member 9)
- PLEK2 (pleckstrin 2)
- EBP (EBP cholestenol delta-isomerase)
- FDXR (ferredoxin reductase)
- ALAS1 (5'-aminolevulinate synthase 1)
- RMDN2 (regulator of microtubule dynamics 2)
- CYP11A1 (cytochrome P450 family 11 subfamily A member 1)
- CYP21A2 (cytochrome P450 family 21 subfamily A member 2)
- SLC8B1 (solute carrier family 8 member B1)
- SLC47A1 (solute carrier family 47 member 1)
- CREBL2 (cAMP responsive element binding protein like 2)
- C2CD2 (C2 calcium dependent domain containing 2)
- GSTA3 (glutathione S-transferase alpha 3)
- CYSLTR2 (cysteinyl leukotriene receptor 2)
- LONP1 (lon peptidase 1, mitochondrial)
- RARRES2 (retinoic acid receptor responder 2)
- MAP3K5 (mitogen-activated protein kinase kinase kinase 5)
- KCNQ1 (potassium voltage-gated channel subfamily Q member 1)
- AS3MT (arsenite methyltransferase)
- AOX1 (aldehyde oxidase 1)
- FDX1 (ferredoxin 1)
- VEPH1 (ventricular zone expressed PH domain containing 1)
- TPD52L1 (TPD52 like 1)
- TMEM150C (transmembrane protein 150C)
- C8orf33 (chromosome 8 open reading frame 33)
- GNS (glucosamine (N-acetyl)-6-sulfatase)
- MGARP (mitochondria localized glutamic acid rich protein)
- TBC1D8B (TBC1 domain family member 8B)
- GSTA1 (glutathione S-transferase alpha 1)
- HSD3B2 (hydroxy-delta-5-steroid dehydrogenase, 3 beta- and steroid delta-isomerase 2)
- GALM (galactose mutarotase)
- SLC40A1 (solute carrier family 40 member 1)
- MRAP (melanocortin 2 receptor accessory protein)
- PORCN (porcupine O-acyltransferase)
- KCNJ5 (potassium inwardly rectifying channel subfamily J member 5)
- TSPAN12 (tetraspanin 12)
- HDHD3 (haloacid dehalogenase like hydrolase domain containing 3)
- PEBP1 (phosphatidylethanolamine binding protein 1)
- QPCT (glutaminyl-peptide cyclotransferase)
- SREBF1 (sterol regulatory element binding transcription factor 1)
- TM7SF2 (transmembrane 7 superfamily member 2)
- KCNK3 (potassium two pore domain channel subfamily K member 3)
- AKAP7 (A-kinase anchoring protein 7)
- DHCR24 (24-dehydrocholesterol reductase)
- AQP11 (aquaporin 11)
- NR5A1 (nuclear receptor subfamily 5 group A member 1)
- CELA1 (chymotrypsin like elastase 1)
- GSTA4 (glutathione S-transferase alpha 4)
- ALAD (aminolevulinate dehydratase)
- CYB5B (cytochrome b5 type B)
- PEG10 (paternally expressed 10)
- CYP17A1 (cytochrome P450 family 17 subfamily A member 1)
- QPRT (quinolinate phosphoribosyltransferase)
- PRDX3 (peroxiredoxin 3)
- ABCB1 (ATP binding cassette subfamily B member 1)
- GNPTG (N-acetylglucosamine-1-phosphate transferase subunit gamma)
- SNTB1 (syntrophin beta 1)
- SCARB1 (scavenger receptor class B member 1)
- DEXI (Dexi homolog)
- LRRC61 (leucine rich repeat containing 61)
- SPTSSA (serine palmitoyltransferase small subunit A)
- ZNF275 (zinc finger protein 275)
- MAP3K15 (mitogen-activated protein kinase kinase kinase 15)
- ABCF3 (ATP binding cassette subfamily F member 3)
- EPHX1 (epoxide hydrolase 1)
- ZNF280A (zinc finger protein 280A)
- CYP11B1 (cytochrome P450 family 11 subfamily B member 1)
- GSTA5 (glutathione S-transferase alpha 5)
- CCDC134 (coiled-coil domain containing 134)
- AADAC (arylacetamide deacetylase)
- CLRN1 (clarin 1)
- CTSA (cathepsin A)
- INHA (inhibin subunit alpha)
- FADS2 (fatty acid desaturase 2)
- KCNN2 (potassium calcium-activated channel subfamily N member 2)
- PCCB (propionyl-CoA carboxylase subunit beta)
- SERPINA5 (serpin family A member 5)
- SULT2A1 (sulfotransferase family 2A member 1)
- ADGRV1 (adhesion G protein-coupled receptor V1)
- RGN (regucalcin)
